Organism: Homo sapiens
Source: Harmonizome dataset Allen Brain Atlas Prenatal Human Brain Tissue Gene Expression Profiles
Set type: tissue
Association: gene-tissue associations by differential expression of gene across tissues
Measurement: gene expression by microarray

High expression (1625):
KCND1, MIOX, STMP1, SPAM1, ARHGEF35, CBX4, SLC45A3, NDUFB4, SET, TOLLIP, H3C15, LTB, SAP18, ANKRD20A5P, VNN1, LGALS12, U2AF1, ACP1, DEDD, PBX2, ZNF431, KERA, GLYATL1P2, SNRPF, CPZ,
OR4X1, CHMP1B, ANP32AP1, DNAAF9, HNRNPH3, DIRAS1, UBXN7, LOC643438, TIMM9, TNFRSF6B, RAB37, ZNF225, DNAJB6, ZNF326, DIO2, MRPL33, MAX, HERPUD1, SLC35B2, TNP1, CDC26, TASP1, NUDT16, WNK4, PITX1,
PAIP2B, H4C11, H2BW2, TRIM41, IL32, ANXA13, F2RL1, ATP5PF, LUZP4, LYSET, EIF4EBP2, PGF, ZBTB33, SETP10, SVBP, CES1, PDE4DIP, H4C12, CDK15, CDH24, UCMA, HYPK, H3-4, KIF1C, H4C7,
SLC4A11, ZNF676, LOC441722, NSRP1, FRAT2, PGPEP1, ATP5MC2, TAFAZZIN, SVIL, SFN, BTBD8, FUBP1, SNRPB2, RPS27, ANP32D, MPLKIP, CENPB, CCL14, ACCSL, MSGN1, LSM6, ZNF542P, SLC16A13, SCGB1D1, ABCC5,
PNN, PXDC1, SCGB1D2, TSPAN8, CIRSR, DIABLO, H2BC8, FLYWCH2, DPM3, ZNF223, ZNF550, SEC61G, HNRNPA3P1, PIDD1, KMT5C, FBXW4P1, RHOQP3, PET100, TRABD2B, KRTAP12-1, COA6, NDUFA2, DNAH17, OR10G8, RPS28,
KLK8, MOSPD1, C7, ANP32CP, CCDC71, HDX, H3C13, RBM18, FBXW4, ARL4D, AIM2, C18ORF21, CCDC142, GRIN2D, LOC220729, ATP8B1, ZNF224, ZNF493, PCNP, LOC653513, GBP1, IQCF6, LSM1, CALHM5, EAPP,
ZSWIM5, TSR2, TCEAL5, TSR1, C9, GLRX5, SSR2, P3H3, KCNE4, TRA2A, USP49, FOSB, UBL4B, H2BC7, TPRG1, MAD1L1, ZNF626, RETN, FAM221A, ADPGK, EIF5B, AKAP17A, VAMP5, HNRNPA3, CCDC174,
TGFBR3, CD28, CAPN12, SYF2, DNMT3B, RAI14, RAB13, OSR1, ARHGAP29, TNRC6A, VNN2, WFIKKN2, TSPAN32, PXDNL, H2BC4, MYB, ARRDC4, HHATL, RAD54L2, COL6A2, POU2F3, TCL1A, ARL4C, PLN, SLAIN1,
EMP1, LSM5, BMS1P20, TNPO2, ABT1, H2BC6, RPL23AP7, RPRD1B, RHAG, SLC9A4, HBS1L, RPS19, JUNB, H2BC10, H2BC9, C15orf40, TAGLN, RDH5, MED30, C4orf46, CCL2, PIEZO1, FRK, MAK16, ARHGEF5,
H2BC26, PCDHGB1, SETSIP, GADD45A, PRND, COL15A1, TIMM21, FASTKD5, HIRIP3, RPL11, KLHL41, MRGPRF, PTGDS, ZNF155, ARID4B, EIF1P3, ACER2, FRG1BP, GPR137, MEX3B, SLC13A4, PAQR6, SLC6A13, ZNF813, SRPX2,
ZNF829, H3C12, ARCN1, MYO3B, RNASE1, TRAK2, ZNF840P, PCOLCE, CPM, SLC13A3, HIC1, SPINK5, NIP7, TBX15, RNF122, CNBP, C1S, REXO1L1P, TEX19, ST8SIA5, SAA1, DSP, SLC39A2, SERPIND1, LARP1BP1,
C22orf46P, HBA1, STX8, MYH7B, ALDH1A2, DAZAP1, IFITM1, IGF2, GNGT1, FDX1, C16orf89, CCDC59, SNRPC, CABP7, DUSP1, ZNF428, CAVIN2, FABP4, LOC90834, LOC100131294, SLC22A6, OLFML3, APOL2, EMCN, VPS29,
WFDC21P, ZNF14, SLC6A20, WTAP, FRG1, PGR, OR10P1, DSC1, HTATSF1, GLYCTK, SF3B6, TIFAB, PPP4R3A, CD209, SPCS1, NPAS1, SPDYE2B, MSX1, RBM4B, H2BC17, PIN4, RNF17, ANP32BP1, TTC21B, ST6GALNAC2,
KDR, COPZ2, GOLGA6L1, CD52, SLC43A1, H4C14, PFN2, ARSI, CYP3A7, CYP1B1, GAB2, GADD45B, SIGLEC1, ANP32B, COL13A1, ADGRA2, YTHDC1, LILRB5, HBE1, CDR1, NAT8B, MRPL36, HCAR1, TP63, ZNF273,
H3C11, NEDD8, RTL1, KCNS3, TAX1BP3, MTIF3, DAGLB, REDIC1, POLE3, RXRA, ZNF260, AHSP, MUSTN1, FOS, H2AC11, ADAM12, TMEM14B, MAP3K13, TEX15, MAMDC2, NDUFV2, CFH, LOC646903, SUMO2, COL18A1,
TIGD1, ASB9, OGN, ZNF733P, ABCA9, LUM, FOXD4, CD248, S100A11, TOMM20P4, H2BC13, KIN, VCPIP1, ACTA2, STX16, HEPACAM2, LOC283683, L1TD1, RCSD1, AMIGO2, EGFLAM, OR51E1, MTURN, HBM, TEX46,
TWIST1, TENT5C, GDF11, PTMA, H2AC16, NCF1, UBE2L3, MAPT-AS1, KDM7A, HPSE2, CCNL1, PDZK1, TSPEAR, MAPKAPK5-AS1, FBN1, RELN, DYRK1B, MEOX2, EDA, LRRFIP1, FOXF2, H4C9, TGFB3, LTO1, MARCO,
ZNF491, TCEANC2, CCN4, AGR2, LOC283588, CD163, MRC1, PGA3, SUDS3, ITIH2, PPP1R14A, NUMA1, ITPR3, NAPB, SH3PXD2A, PI4KAP2, RNF222, CFHR3, WASL, RAMAC, ZNF208, H3-3B, TSPEAR-AS2, RPS26P11, NUP160,
H4C5, ERO1B, LYVE1, MAFB, OR8A1, SNRNP27, CMAHP, FEM1B, POGLUT3, MS4A4A, SNRPE, FAM20A, CKAP4, OMD, CXCL12, COL5A1, ZNF469, ZNF557, MIR124-1HG, MAF, LOXL2, IFITM2, APOH, MS4A6A, PCDHGB2,
MYOC, LPAR1, COL3A1, HNRNPH1, NFKBIZ, ACVR1B, CTHRC1, TMEM69, TBX18, LYAR, LUC7L2, TPR, LOC401805, SIX1, ACKR1, SSH1, DNAJC5B, ZNF99, COL1A1, AFAP1-AS1, ATP13A5, CHCHD2, PLEKHM1, PGBD2, LSP1,
SENP7, RPS10P7, SLC47A1, C1QTNF7, GALNT12, TRIM10, TMEM255B, CLDN11, COX6B1, SNRPEP4, FKBP7, GALR2, IFITM3, ASPN, MDM4, ZG16B, H2BC15, TOMM5, NUPR1, SNORA70, MED1, DAB2, ZNF708, NXPH1, LAMC3,
SLC9A3, SCML2, CD70, CYGB, S100A4, GPR107, RIPOR2, LOC100131479, GSTCD, DNASE1L3, NDNF, TMEM71, ZNF107, ANP32A, KLKB1, SOX7, SALL4, ZNF738, ATP6V0E2-AS1, LOC493754, GALNS, PRR5-ARHGAP8, HBB, NID2, BMP5,
TPGS2, CXCL8, DNASE1L2, CILK1, ATP5MF, TSLIG2, ZNF736, SYNCRIP, CEP112, LOC441454, FOXC1, APOBR, PGM5-AS1, ESF1, CDNF, TMEM253, FBXO25, HBZ, CNN1, TSSK6, MS4A15, ACKR3, FN1, PABPN1, ZFP36,
ZNF492, CXCR4, F13A1, PLD1, TNFRSF25, HBA2, FCN1, LAMTOR5, ASIP, ZNF655, FRAT1, HUS1B, ZNF600, MRPL43, TYW1B, SLC2A7, TMEM200C, CLIC6, PURA, NFE2, ITIH5, ACTL6A, SAMD3, TNNI2, DRD3,
ZCCHC4, NCF1C, AIMP1, CDK11B, OR2T2, RGN, SUMO4, KLHL20, LOC100129492, SRPX, FCER1A, WDR86-AS1, LOC100130507, ATP1A2, TMEM128, TMEM236, POU2AF1, TBX3, IL1R1, TAF15, ERH, SIRPG, POMP, ZNF479, GCNT2,
H3C10, FASTKD3, SULT1A3, KIAA1210, CYP3A4, TEAD4, HUS1, CBR4, WFDC10A, DCAF12, ANGPTL7, TBC1D10C, LRCOL1, TNFRSF11A, LOC441728, KBTBD7, ZNF444, POLR2H, SMDT1, ARHGAP11A, CHD9, FGD2, SNF8, GDF15, GTSF1,
LOC653653, HELZ, STX1B, HEMGN, EIF1, OLFM4, DNAJC8, NCF2, HEG1, FAM226A, H3-5, CCDC71L, PRRX2, MTRES1, LOC100130691, FSTL5, ZBTB6, SPMIP10, EDN3, ACACA, PMFBP1, FOXO4, PAMR1, ITLN1, CD14,
ATP6V1G1, ELP6, ALDH1A3, H2AC1, CD93, OLAH, RPP25, NIBAN1, ZNF737, ADAMTS1, PPP1R3B, FTO, MGC24103, BLOC1S6, TNN, RBP7, CRIPTO, SLC4A1, LRP5L, AKAP5, COL1A2, CETP, NUTM1, HBBP1, SUPT5H,
RPL30, RBM48, HMGN1, RAB3D, GYPB, LOC100129616, IGIP, BUD31, SERPINB4, HILPDA, ABCC13, ZKSCAN8, RPS15, MBD3, TMEM132C, SNRPCP2, LPAR6, GARIN1B, F10, PROCR, AUH, LSM3, COL12A1, CEP120, FMOD,
MED4, LOC100289230, GRIP2, BNC1, PCDHGA8, PLEKHG7, MARCHF5, ZNF141, TET3, NXPH2, BRD1, GYPA, COLEC12, BMS1P1, SQOR, SLC6A4, H2AC8, CYP3A5, CSRNP1, NOAZFP, OLFML2A, OR2H2, TSHZ1, BMP3, CLEC14A,
PAPLN, SLC9A3-OT1, RHCE, PDCD4, KIAA1328, PEX13, ZNHIT6, IFITM4P, BLID, GNPDA2, PRPH2, UPK3A, ZNF618, GALK2, AQP9, FOXD2, SLC25A51, ZNF429, ZDHHC5, ALAS2, WDR33, KCNK17, H2BC3, LSM7, NUP153,
NYNRIN, AMY2A, MRPL27, H2AC15, SLC29A1, TFPI2, ELOC, CRABP2, C1QTNF12, SSX3, ZNF675, SMCO3, MAGEE2, CIAO2B, CCL19, TTLL10, TXNDC15, H2AC12, LOC729305, HNRNPUL2, SCARA5, RBM12B, EPB42, DND1P2, ZNF780B,
H2BC5, MITD1, PRKCA, ZNF761, FAM78A, ITGBL1, CMTM7, C2CD4B, ZNF66, GAS2, MRPS5, OBI1, MAST2, PXDN, BMS1P12, CRYBA4, PDGFRB, MXRA5, PCDHGA7, FBLN2, CCL13, FCGRT, NUP50, BARHL2, WIPI1,
BANF1, H2AC21, BCL6B, SIPA1L2, NRBF2, LAMA2, GIMAP8, CA5A, SLC37A3, MRGBP, NTN4, OR2L2, IL15RA, HMOX1, MPHOSPH6, BPI, LOC100128775, ST8SIA4, FRMD6, ZNF962P, GPIHBP1, PTGDR, H4C6, LHX6, OS9,
CDK11A, PRPF39, SP100, DYNLT1, PTPRR, ZAP70, ATXN7L3B, NTN5, GATA6, NUP35, CYSLTR1, P3H1, GTF2A2, TMF1, SCGB1D4, RCN3, MICOS10, FOXL2, RPL26L1, OR4C11, GJB6, SPTY2D1, FAU, DEFB1, ITGA11,
ZNF641, ATG10, ZNF503-AS1, CTSK, BCOR, RNU12-2P, OTUD6B, IL10, TMEM88, ZNF728, ZNF43, RNF20, RPL35A, LRCH2, AKAP8, DRP2, TPRKB, H4C13, NCBP2, MAN1B1, RPRD2, SLC26A4, LOC100129361, SLC38A11, RBP1,
PRPH, MGP, CNN2, GPATCH4, CRIPTO3, ZNF680, NOL10, ZNF33A, MED10, ZNF880, SIAH1, LAMB1, TAGLN2, IKZF4, ADAMTSL1, EHD2, ATF3, TLR4, SECISBP2, ACP5, LRRN4CL, YES1, PCDHB11, TNFSF10, ITCH,
SLC24A1, SNED1, ACTG2, ST6GALNAC3, TMED4, CPED1, NHLRC3, LOC100130938, AMBP, DCX, RPS15A, TMEM204, IGFBP4, YIF1B, KRT10-AS1, H3C4, TCEAL3, FGL2, CMKLR1, BMS1, DCUN1D1, MTSS1, ZNF830, SPANXB1, MAMDC4,
CEPT1, RPL36A, PALB2, EMILIN2, HLA-DQA2, LCE3B, CCNJ, ZNF549, PLAC8L1, GALP, PLCL1, PARD6G, H3C3, TRPM7, DCPH1, SLC14A1, CCDC154, ARX, SLU7, DPT, RUSF1, GTF2IP1, MED28, MPEG1, TMC6,
RMND1, LINC02381, PCDHGA3, CD48, VCF2, MRPL44, CCR7, C15orf61, ZNF765, TEK, RAI2, CARD18, PSMC3IP, COASY, GID8, LOC728175, TOR1B, PIM1, P2RY8, HBD, TRAPPC2B, COL4A1, AVPR1A, ZNF83, ATAD3B,
PHF21B, AGPAT2, H4C8, WNT6, PLSCR4, LOC399900, KRT1, SPMAP1, KCTD21, CEMIP, PGBD5, VAV2, ZNF56P, XIRP2, GOLGA2P3Y, TOMM6, NDUFA12, C1QTNF3, ZNF480, UBA7, GOLGA8J, KBTBD8, GJB2, ZNF665, CTTN,
IL16, RAB7B, TMEM245, CTSS, HCLS1, CERS3, HSPG2, MGC27345, MLPH, ICAM1, VSTM2A, TNFAIP8, SOX1, RPL10P1, AOX1, BEND5, PLBD1, NEU3, ZMYM6, ACYP1, AHNAK, COL6A6, NHLRC4, FGFBP2, OAZ2,
ASCC1, CTSC, DCP1A, EVI2B, RAB3GAP1, SMAD6, RRN3, LY96, CORIN, ZNF174, THOC2, NUP54, ZNF678, NONO, ORMDL2, FGD3, PTGER1, RIPK1, SOD3, ZNF699, SOX17, NEFH, KLHL6, MRPS22, MYO1B,
BNC2, THRAP3, TOR4A, PAX4, FAP, GLB1L2, EGFL8, CEP44, ARHGAP11B, LRRC8B, ECM2, SRSF9, PCBP1-AS1, PFN1P2, ASB8, C1QTNF9, LCK, FUNDC1, FAM43A, ESRRA, B3GNT9, ELAVL4, AMY1B, CAVIN1, F5,
ZNF746, IER2, MAGEA8, DSE, GIMAP7, DISC1, LIMD2, RPS27L, BAALC-AS2, C9orf78, SUGT1, ZNF41, PIGA, SMAD1, BLVRB, GBP5, JARID2, CHCT1, B4GALT1, CPA4, KIAA1586, PURB, HFM1, LOC100272217, PIP5K1P1,
PANX2, GTF2H2B, LINC01560, CHIC2, ID3, CAV3, LTBP3, FCMR, PTGS1, ABRACL, H3C6, DGCR8, FOXD2-AS1, THAP2, H3-3A, ATG4D, DIS3L2, MBIP, TRAPPC6B, LOC442572, RPS12, PPIH, PDZRN3, GLT8D2, ZC2HC1B,
DMRTC2, ALG10, DNMT3A, C1QC, SCNM1, PAGR1, TNFRSF14, TEX14, WRAP73, ENG, CAPN8, MRPL53, TPO, EFCC1, APOL4, DCN, ZNF484, NDUFA11, SSC5D, WNT16, PLAC9, GPD1, ZNF731P, BCL11B, ZSCAN2,
MRPL32, REX1BD, PLEK2, NDUFB11, MIR9-2HG, QRFPR, KLHDC4, TTLL2, RAB25, KTN1-AS1, H2BC12, TGM1, RPL36AL, PCDHGB7, LOC644450, ZBTB14, MED17, CNOT4, EIF2S3, RPH3A, DND1, ATP5PO, ABTB2, ZEB1, HLA-J,
C15orf62, NET1, PDCL, TAF12, RPS10, ZSCAN25, FNBP1, RPL34, OR2M3, MPZL2, COL4A2, PSTPIP1, MCTP2, CD109, HCP5, LOC401777, FHIP2A, REPS2, RPS21, NUDT21, NRIP3, ZC3H12A, ALPL, ATXN2L, MED9,
TOPORS, SLC38A4, ELAVL3, WDR83OS, POLR2J4, COL4A6, CEP20, SOX4, PCDHB9, CHP2, GPBAR1, MAPK8, LOC388692, ALG2, BMP6, SMARCE1, DYNC1LI2, LRTM3, UMPS, HMGB3P27, INSM2, ZNF69, ALDH1A1, PPP6C, SEMA6A,
SOX2-OT, ZNF730, RNF43, FRMD5, NHLH2, NUDT1, TAPT1-AS1, C1QA, WDR70, IRF6, SLC22A15, CIITA, MAPK10, BRINP2, DCUN1D3, CCDC68, LSM8, ABCA4, ZNF117, FBN2, RRN3P2, GNG11, FMO1, UAP1L1, HCG26,
SULT1E1, CLCF1, TRIM44, ATAD2B, BRWD1, ENPP3, H3C1, MRPL51, TTC16, ZNF252P-AS1, RNASE7, TM4SF1, LIX1L, ADCY4, OIP5-AS1, ATP12A, VSTM4, ZNF726, FYTTD1, LINC01521, LOC100289143, BATF2, SMARCB1, ZNF660, CTNNBIP1,
TEX9, STK35, ZNF212, H2AC13, ORAI1, INTS5, FGD5, YY1AP1, APOL3, CLEC9A, SDHAF3, TMEM87B, PYM1, FLJ42393, MS4A14, NGDN, LCMT2, HERPUD2, TRIM34, FNDC3A, MYO1G, LOC100131482, ZNF529, CYTH4, IL11RA,
CHML, CLP1, H2BW4P, MRPL30, ZNF234, PCBP3, DLX2, RPL17, PRAP1, MAD2L2, HNRNPA1P60, NLN, HTRA3, ALG5, HNRNPH2, PRR11, POF1B, KCNJ13, CLDN5, SNX24, EPHX4, TXNL4B, SMC1A, ZNF536, ZSCAN31,
FAM222B, SMAGP, RPS24, TDRD1, ZNF681, SEC61B, ZBED11, HNRNPUL1, C18orf32, PSMB9, SLC25A37, FKBP11, ANKRD2, COX20, PLS3, VPS26A, CLEC2B, GPCPD1, SDF2, CDC42EP5, ECSCR, LGALS9C, ZNF256, HMGN5, SAA2,
PCARE, GPR146, FJX1, NCAM1, ABCB1, LOC100128979, ZNF581, ATP5PDP3, KRT27, MKRN3, ZNF595, LDOC1, BCL7C, ADRA2C, CIRBP-AS1, ICMT-DT, ZNF433, PAIP2, DDX6, ZNF304, UBALD2, GPNMB, COX17, EPN3, SRCAP,
LOC100131785, SLC26A7, TAS2R19, ZCWPW1, VAX1, WWP1, RPP21, EPC2, TDRP, SOCS3, ANTXR2, HOXB2, KANSL1, SNRPD1, ZNF85, CILP, RHD, IGSF9, LOC389199, TLR2, SP8, TMEM167B, NREP, CD36, SLC27A6,
ATF1, RIPK4, GFOD3P, CMBL, TDP2, ANGPT2, ZNF710, LIN54, OAS1, FAM225B, RC3H2, CWC15, SMIM3, TBCCD1, PECAM1, HLA-L, PIGF, UBE2I, ISY1, GTF2H3, TBC1D2, CARMN, PRDX2, LAPTM4A, FAM228B,
FBLN5, TPM1, MTG1, CD34, AQP3, BOD1, AKAP9, NPM1P39, MMADHC, MSR1, SNX19, ZNF816, KCNMB3, CLTRN, INPP5B, IL24, RNASE6, C1orf35, BTG1, PRRX1, NGFR, ANAPC16, EQTN, TCIRG1, PHLDB2,
TIMM10, SND1-IT1, SMN2, CCDC57, RNF149, PTPRJ, SYTL5, STXBP2, SIDT1, RFFL, HMGB3P1, WNT2B, PCGF3, STK32A, TWIST2, RPL37, USP15, PRKD1, NME8, SPRY2, NKG7, STAM2, LIMS3, SULT1B1, MED20,
CYSLTR2, GRM6, PCF11, HERC2P4, LOC646517, LOC200726, S100A8, TRIM38, DSCR10, ZBTB12, LINC01089, ROMO1, STEAP3, NPPA, PHAX, NLRC4, NLRC3, COL6A5, ZC3H6, MTHFR, C1GALT1C1, YIPF4, ERICH4, RALB, ZNF528,
SNRPD2, ALKBH1, ETV3, FFAR2, RHCG, ATF6B, BMP4, CFI, SPTA1, VGLL4, HHEX, ZNF714, HMGB3P30, PRPF38B, C11orf96, PHF10, UGT3A2, HDHD5-AS1, ARHGEF19, SUMO3, COL2A1, PPP1R3C, FGL1, HLA-B, TMEM64,
GTPBP8, NFKBIA, ZBTB2, H2AC4, EPC1, RRP15, ICAM3, LIN37, BCAR3, DNAJC30, CSAD, ENPP6, MGC72080, LOC730110, RPL39L, ROR1, IER3IP1, DMTN, COL14A1, FLVCR2, SMG8, MRPS14, HNRNPF, ZNF454, ENY2,
SLC60A2, IP6K1, SLC6A1, XAGE3, HNRNPA1L2, ZKSCAN7, RPL35, RPL27A, BST1, POLH, LOC220077, ATP5MC1P5, KRT4, AVP, NSUN2, CARD16, ITIH4, PSMA1, TFAP2B, CHAF1A, FBXL19-AS1, CCDC14, IL6R, MYOF, DOCK11,
UNC45A, PGM5, LY6G5B, STAT6, RNF181, BRIX1, RPL24, CYP27B1, PFN1, ITPRID2, IGF1R, ISG20, UPF3B, CBX3, HMGB3P6, BHLHE40, YIPF5, MINPP1, TEX101, TSN, ITFG2, TRERF1, MYL9, FGFR1OP2, FKBP1A

Low expression (15):
DDO, LRRC52, LMOD2, LINC00652, SERPINB9P1, ZNF584, FMO5, ZNF365, ASCL4, IFNA1, PPP3R2, RHOXF1, GALNT16, KLK7, DOC2GP

Set: SG in dorsolateral prefrontal cortex
